Disease: mitochondrial complex V (ATP synthase) deficiency nuclear type 7
Species: Xenopus tropicalis
Database: Alliance of Genome Resources disease annotations
Description: A mitochondrial complex V (ATP synthase) deficiency that has material basis in homozygous or compound heterozygous mutation in the ATP5PO gene on chromosome 21q22.11.
Identifier: DOID:0070464
Synonyms: ATP5PO-RELATED CONDITION; MC5DN7
Parent terms: is a autosomal recessive disease; is a mitochondrial complex V (ATP synthase) deficiency
Evidence codes: IEA electronic annotation

Associated genes (1):
- atp5po (ATP synthase peripheral stalk subunit OSCP): implicated via orthology, IEA based on ATP5PO (Hsa)
